Gene list: melanosome
Species: Homo sapiens
Database: Harmonizome dataset COMPARTMENTS Text-mining Protein Localization Evidence Scores
Description: A tissue-specific, membrane-bounded cytoplasmic organelle within which melanin pigments are synthesized and stored. Melanosomes are synthesized in melanocyte cells. (Gene Ontology, GO_0042470)
Set type: cellular component
Association: protein-cellular component associations from automated text-mining of biomedical literature
Measurement: association by text-mining

Genes (171):
TYR, TYRP1, PMEL, RAB27A, MLPH, DCT, MYO5A, MLANA, MITF, HPS1, OCA2, HPS3, GPR143, BLOC1S6, RAB38, SLC24A5, HPS5, HPS4, GPNMB, RAB32, F2RL1, MYO7A, SLC45A2, HPS6, MC1R,
AP3B1, VPS33A, BLOC1S5, LYST, SYTL2, POMC, MREG, ENO2, LAMP1, BLOC1S3, MELTF, SYTL4, SLC35D3, ASIP, EDN3, PDGFRA, RAB27B, CD63, MYRIP, CANX, KITLG, MNT, RPH3A, CD68, BLOC1S4,
CD34, TBC1D10A, TH, SYP, SLC24A4, RAB21, DPH2, RABGGTA, FGF7, IGLV9-49, KIF13A, ANKRD27, COA8, ATP6V0D1, UBAC1, DTNBP1, VPS18, RAB17, POU3F2, KRT20, KRT14, RAB3A, TP53, PAH, XG,
NF1, HLA-A, MSH4, ATP6V1F, DCTN1, IKBKG, NCAPG, ATP6V1E1, ATP12A, ATP4A, THEM5, RILPL1, RILP, KRT7, VAMP7, KLK7, SLC35G5, RAB8A, SNAPIN, KRT5, PAX3, PKDREJ, RAB36, CFH, BAGE2,
SHD, PMCH, ACP3, B3GAT1, KIF25, EDNRB, NCAM1, MAGEA3, TBC1D20, FOXN1, ATP7A, PRCC, SLC25A29, RAB37, UNC13D, MB, PSMB7, DYNLT4, RAB33A, RILPL2, GAK, PAX6, ATF1, VPS11, MIR203A,
LYZ, ZBTB14, KTN1, BLOC1S1, ANTXR1, RAB5A, SCRT1, PLXNC1, ATP6V1H, GIPC1, FURIN, SPR, MCOLN3, FGF2, LAMP2, F8, ASPSCR1, SHROOM2, RAB20, IL2RG, SKIC2, GPR162, CTSD, SCG5, ATP6V0B,
DDX53, TSC2, CDC16, ATP1A4, SLC9A7, MYO10, CLTC, GSTO1, RBSN, SNRPD2, SHROOM3, TFEB, UXT, FRY, HACL2, VPS33B, RAB31, RAB2A, HMGA2, GUSB, RAB1A
